# mmu-miR-21b

Organism: Mus musculus
Source: DIANA-TarBase v9

Targets supported by HITS-CLIP (60):
- Ankib1 (ankyrin repeat and IBR domain containing 1)
- Ano10 (anoctamin 10)
- Atf4 (activating transcription factor 4)
- Atp6v1b2 (ATPase, H+ transporting, lysosomal V1 subunit B2)
- Bpnt2 (3'(2'), 5'-bisphosphate nucleotidase 2)
- Btaf1 (B-TFIID TATA-box binding protein associated factor 1)
- Card11 (caspase recruitment domain family, member 11)
- Celf2 (CUGBP, Elav-like family member 2)
- Chd7 (chromodomain helicase DNA binding protein 7)
- Dusp10 (dual specificity phosphatase 10)
- Efna1 (ephrin A1)
- Egfr (epidermal growth factor receptor)
- Fam107b (family with sequence similarity 107, member B)
- Flrt2 (fibronectin leucine rich transmembrane protein 2)
- Foxp1 (forkhead box P1)
- Glcci1 (glucocorticoid induced transcript 1)
- Gm45062
- Gm49804
- Helq (helicase, POLQ-like)
- Hpf1 (histone PARylation factor 1)
- Hspg2 (perlecan (heparan sulfate proteoglycan 2))
- Irf2 (interferon regulatory factor 2)
- Irf4 (interferon regulatory factor 4)
- Jak1 (Janus kinase 1)
- Kat14 (lysine acetyltransferase 14)
- Kcnk5 (potassium channel, subfamily K, member 5)
- Kdm6a (lysine (K)-specific demethylase 6A)
- Ksr1 (kinase suppressor of ras 1)
- Lrig3 (leucine-rich repeats and immunoglobulin-like domains 3)
- Mecp2 (methyl CpG binding protein 2)
- Mia2 (MIA SH3 domain ER export factor 2)
- Mtfr1 (mitochondrial fission regulator 1)
- Net1 (neuroepithelial cell transforming gene 1)
- Ngf (nerve growth factor)
- Nip7 (NIP7, nucleolar pre-rRNA processing protein)
- Nufip2 (nuclear FMR1 interacting protein 2)
- Otud4 (OTU domain containing 4)
- Pgap1 (post-GPI attachment to proteins 1)
- Ppp1r15b (protein phosphatase 1, regulatory subunit 15B)
- Rab3gap1 (RAB3 GTPase activating protein subunit 1)
- Rbl1 (RB transcriptional corepressor like 1)
- Reep3 (receptor accessory protein 3)
- Rps10 (ribosomal protein S10)
- Samtor (S-adenosylmethionine sensor upstream of mTORC1)
- Septin7 (septin 7)
- Setd1a (SET domain containing 1A)
- Sik3 (SIK family kinase 3)
- Skp1 (S-phase kinase-associated protein 1)
- Slc25a40 (solute carrier family 25, member 40)
- Slc25a5 (solute carrier family 25 (mitochondrial carrier, adenine nucleotide translocator), member 5)
- Smc4 (structural maintenance of chromosomes 4)
- Snd1 (staphylococcal nuclease and tudor domain containing 1)
- Snx17 (sorting nexin 17)
- Ssh2 (slingshot protein phosphatase 2)
- Strn4 (striatin, calmodulin binding protein 4)
- Taf4b (TATA-box binding protein associated factor 4b)
- Tshz1 (teashirt zinc finger family member 1)
- Vmp1 (vacuole membrane protein 1)
- Zfp706 (zinc finger protein 706)
- Zxdb (zinc finger, X-linked, duplicated B)

Targets supported by RNA-Seq (377):
Ezr Cemip2 Mpeg1 Cldn2 Tle4 Crb1 Slc2a1 Csf2rb Gabra5 Mctp1 Rapgef5 Matn2 Dlgap1 Slc10a4-ps Angptl7 Kdelr3 Tacr1 Gbp11 Igsf5 Grem2 Enpp3 H2bc24 Gsdma Ccdc198 Dusp26
Nol4l St3gal5 Lrrtm2 Sertm1 Tmtc4 5730507C01Rik Megf10 Rasgrp1 Zfp951 Gpm6a Chrd Lonrf3 Elavl2 Penk D130043K22Rik Ehhadh Cspg5 Or2t48 Unc13c Gpx3 Ngfr Efna5 Arl14ep Fbxw10 Retreg1
Nudt10 Scnn1g Osbpl6 Ppm1e B3galt5 Src Egf Dnai3 Gsto1 Cd96 Lrp8 Sh2d4b Cdkn1a Mtf2 Il13ra1 Yae1d1 Iigp1 Itk Lilrb4b Rab3c Cmtm6 Acvr1c Inka2 Bsn Rcbtb2
Dct Elmo1 Srbd1 Dglucy Grhl1 Gna13 Chst9 Ramp1 Kcnk10 Foxq1 Adtrp Spats2l Rdh16f1 Vgll4 St14 Sel1l Actn2 Cth Slc9a9 Ano3 Thbd Cldn23 Itgam Gbp8 Unkl
Synpr Gpr26 Rdh1 Cfap43 Mfap3l Rps6ka5 Fbxo30 Pycr1 Cftr Lyz2 Pecr Tbc1d4 Cish Kcnj2 Pdzrn3 Aldob Bcat1 Pstpip2 Gbp4 Kcnj5 Mylk St3gal3 4930550C14Rik Tgtp2 Sox11
Exo5 Serinc5 Tgfbi 9330182O14Rik Prr5l Acss2 Gbp10 Sypl2 Col5a2 Abcc9 Glce Wdr86 Cntn3 Chst11 Gbp6 Enc1 Rnf180 Cpne4 1700088E04Rik Sntg2 Perp Tmem47 Sema4a Tnfrsf11b Pms1
Prkd1 Lcp1 Slc35b3 Dnm3 B3galt1 Slc13a5 Socs2 Slc39a11 Kcnk9 Fbxw15 Nxph3 Cpxm2 Itga6 Gstt4 Rerg Mob3b Ca5b Syt10 Enox1 Washc5 Ntrk2 Tspan8 Adgrg6 Pid1 P2ry14
Smim32 Nacc2 Aldh9a1 Rsph1 Slc17a4 Ifngr2 Rfx3 Rab13 Fam163a Atp8a1 Fgfr2 Nalf1 C3 Cpeb2 Plcz1 Il1rap Gm11992 Znrf2 Tmem120b Nucb2 Zfp874a Gadd45a Smtnl2 Pappa Myc
B3glct Aass Slc5a3 Hoatz Kcna2 Palld Stk32b Neb Fndc5 Zik1 Insyn1 Cthrc1 Lingo1 Cradd Ugt1a1 Tst Dapp1 Gfra3 Fmo2 Sugct Scarf2 Cttnbp2 Igfbp5 Map7d2 Pde8b
Pamr1 Slit1 Pde7b Ak5 Lsmem1 Sgk2 Trpm1 Slc7a7 Acsl4 Synpo2 Esr1 Dnmt3b Ces5a Antxr1 Trim24 Ahnak Spats2 Rsph9 Prune2 Dnajb3 Tnfaip8 Cytip Rps6ka6 Ccdc88b Slc23a2
Mpst Slc26a3 Entpd2 Cacnb4 Sftpd Ogdhl Mapk4 Gbp9 Krtap13-1 Cym Slc50a1 Pfkfb4 Abtb2 Fut1 Wipi1 Adarb2 St6gal2 Coxfa4 Cald1 Scn11a Malrd1 Abca5 Lgmn Tmem207 Ephb6
Chrna7 Mgst1 Chgb Creg2 Tnfrsf11a Zfp697 Slc14a2 Akap17b Dipk1a Rtl10 Slc41a2 Crip1 Tmem132b Ern1 Pten Cldn1 Tmem40 Fam161a Angptl8 Gvin1 Cd302 Pon2 Myo5a Cxcl11 Cmtm8
Cyp2j12 Tspan14 Fbxw25 Plppr5 Slc16a6 Lsm6 Nek6 Alpk3 Tmem255a Ptger3 Adrb2 Ttl Dnah8 Lrrn2 Boc Crispld2 Mcfd2 Adgrf1 Lrrc38 Spic Syndig1 Snhg11 Gpa33 Scube2 Racgap1
Laptm4b Bcl2l14 Txnrd2 Pax8 Sytl3 Avpi1 Dock4 Sat1 Pros1 Tec Nudt11 Hopx Id4 Efcab5 Rph3a Hsbp1 Eps15 Lrrc8c Tnfrsf1a Sptbn2 Nostrin Nlrp10 Adm2 Fbxw24 Adgrd1
Zfp189 Rasl11b Trim2 Lrch2 Trnp1 Soat1 Ccdc74a Col19a1 Mrps6 Syce2 Abraxas2 Scn4a Ripor2 Phgdh Mal2 Spata31f1e Tenm4 Ormdl1 Pcsk1 Nceh1 AI429214 Ehf Cetn4 Gpc6 Scn9a
Medag Zcchc12
